GO term: fusogenic activity
Species: Rattus norvegicus
Database: Gene Ontology annotations
Description: The activity of joining two lipid bilayers to form a single membrane.
Identifier: GO:0140522
Parent terms: is a molecular_function
Child terms with annotated genes: SNAP receptor activity (38); GTPase-dependent fusogenic activity (5)
Aspect: molecular function
Evidence codes: ISO sequence orthology

Genes annotated directly: contributes to, ISO (4):
- Snap23 (synaptosome associated protein 23)
- Stx11 (syntaxin 11)
- Vamp4 (vesicle-associated membrane protein 4)
- Vamp8 (vesicle-associated membrane protein 8)

Further genes annotated to more specific terms (39):
- Bnip1 (BCL2 interacting protein 1)
- Anxa7 (annexin A7)
- Atl1 (atlastin GTPase 1)
- Stx6 (syntaxin 6)
- Stx16 (syntaxin 16)
- Vamp1 (vesicle-associated membrane protein 1)
- Vamp7 (vesicle-associated membrane protein 7)
- Atl2 (atlastin GTPase 2)
- Gosr1 (golgi SNAP receptor complex member 1)
- Stx17 (syntaxin 17)
- Stx1b (syntaxin 1B)
- Opa1 (OPA1, mitochondrial dynamin like GTPase)
- Atl3 (atlastin GTPase 3)
- Vti1a (vesicle transport through interaction with t-SNAREs 1A)
- Bet1 (Bet1 golgi vesicular membrane trafficking protein)
- Vamp2 (vesicle-associated membrane protein 2)
- Sec22b (SEC22 homolog B, vesicle trafficking protein)
- Stx4 (syntaxin 4)
- Vti1b (vesicle transport through interaction with t-SNAREs 1B)
- Stx12 (syntaxin 12)
- Stx18 (syntaxin 18)
- Ykt6 (YKT6 vesicular SNARE protein)
- Stx7 (syntaxin 7)
- Vamp3 (vesicle-associated membrane protein 3)
- Stx3 (syntaxin 3)
- Stx19 (syntaxin 19)
- Stx8 (syntaxin 8)
- Stx2 (syntaxin 2)
- Stx5 (syntaxin 5)
- Vamp9 (vesicle-associated membrane protein 9)
- Use1 (unconventional SNARE in the ER 1)
- Snap25 (synaptosome associated protein 25)
- Snap47 (synaptosome associated protein 47)
- Pick1 (protein interacting with PRKCA 1)
- Snap91 (synaptosome associated protein 91)
- Stx1a (syntaxin 1A)
- Gosr2 (golgi SNAP receptor complex member 2)
- Snap29 (synaptosome associated protein 29)
- Bet1l (Bet1 golgi vesicular membrane trafficking protein-like)
